vildagliptin
Homo sapiens, DrugCentral

Targets (4):
- DPP8 (dipeptidyl peptidase 8): pKi 6.09; enzyme
- DPP4 (dipeptidyl peptidase 4): inhibitor; mechanism of action; pKi 8.52; enzyme
- DPP9 (dipeptidyl peptidase 9): pKi 7.17; enzyme
- FAP (fibroblast activation protein alpha): pIC50 5.43; enzyme
